# PI 103

Organism: Homo sapiens
Source: Enrichr library DGIdb Drug Targets 2024
Set type: protein targets of a drug or compound
Resource: https://dgidb.org/

Genes (18):
- PIK3C3 (phosphatidylinositol 3-kinase catalytic subunit type 3)
- PIK3R1 (phosphoinositide-3-kinase regulatory subunit 1)
- PIK3CG (phosphatidylinositol-4,5-bisphosphate 3-kinase catalytic subunit gamma)
- PIK3R6 (phosphoinositide-3-kinase regulatory subunit 6)
- PIK3R3 (phosphoinositide-3-kinase regulatory subunit 3)
- PIK3CA (phosphatidylinositol-4,5-bisphosphate 3-kinase catalytic subunit alpha)
- PIM3 (Pim-3 proto-oncogene, serine/threonine kinase)
- HIPK2 (homeodomain interacting protein kinase 2)
- PIK3C2G (phosphatidylinositol-4-phosphate 3-kinase catalytic subunit type 2 gamma)
- CLK4 (CDC like kinase 4)
- PIK3CB (phosphatidylinositol-4,5-bisphosphate 3-kinase catalytic subunit beta)
- PIK3R5 (phosphoinositide-3-kinase regulatory subunit 5)
- PIK3CD (phosphatidylinositol-4,5-bisphosphate 3-kinase catalytic subunit delta)
- DAPK3 (death associated protein kinase 3)
- MTOR (mechanistic target of rapamycin kinase)
- PIK3R2 (phosphoinositide-3-kinase regulatory subunit 2)
- PIK3C2B (phosphatidylinositol-4-phosphate 3-kinase catalytic subunit type 2 beta)
- PIK3C2A (phosphatidylinositol-4-phosphate 3-kinase catalytic subunit type 2 alpha)
